# positive regulation of membrane repolarization during ventricular cardiac muscle cell action potential

Organism: Rattus norvegicus
Source: Gene Ontology annotations
Aspect: biological process
Evidence codes: IEA electronic annotation; ISO sequence orthology

Any process that activates or increases the frequency, rate or extent of membrane repolarization during ventricular cardiac muscle cell action potential.

Genes annotated directly (1):
- Rnf207 (ring finger protein 207): acts upstream of, ISO | involved in, IEA

Identifier: GO:1905026
Synonyms: up regulation of membrane repolarization during ventricular cardiac muscle cell action potential; up-regulation of membrane repolarization during ventricular cardiac muscle cell action potential; upregulation of membrane repolarization during ventricular cardiac muscle cell action potential
Parent terms: is a regulation of membrane repolarization during ventricular cardiac muscle cell action potential; is a positive regulation of membrane repolarization during cardiac muscle cell action potential
Regulates: positively regulates membrane repolarization during ventricular cardiac muscle cell action potential
